Organism: Homo sapiens
Source: Harmonizome dataset NURSA Protein-Protein Interactions
Set type: interacting protein
Association: protein-protein associations by co-occurrence of proteins in complexes recovered using IP-MS
Measurement: protein complex by immuno-precipitation followed by mass spectrometry

Genes (4):
- PAF1 (PAF1 component of Paf1/RNA polymerase II complex)
- CDC73 (cell division cycle 73)
- CTR9 (CTR9 component of Paf1/RNA polymerase II complex)
- SKIC8 (SKI8 subunit of superkiller complex)

Gene set: LEO1
Leo1, Paf1/RNA polymerase II complex component, homolog (S. cerevisiae). LEO1, parafibromin (CDC73; MIM 607393), CTR9 (MIM 609366), and PAF1 (MIM 610506) form the PAF protein complex that associates with the RNA polymerase II subunit POLR2A (MIM 180660) and with a histone methyltransferase complex (Rozenblatt-Rosen et al., 2005 [PubMed 15632063]).[supplied by OMIM, Mar 2008] (NCBI Entrez Gene Database, 123169)
Link: http://www.ncbi.nlm.nih.gov/gene/123169
